Gene list: Metallothionein, vertebrate, metal binding site
Species: Homo sapiens
Database: Harmonizome dataset InterPro Predicted Protein Domain Annotations
Link: https://www.ebi.ac.uk/interpro/entry/IPR018064
Set type: protein domain
Association: protein-protein domain associations by sequence similarity to domain signatures
Measurement: association by computational motif search

Genes (10):
MT3, MT1H, MT2A, MT1X, MT1G, MT1B, MT1F, MT1A, MT1E, MT1M
